Organism: Mus musculus
Source: Enrichr library Allen Brain Atlas 10x scRNA 2021
Set type: marker genes of a cell type
Resource: https://portal.brain-map.org/

Up-regulated or higher (62):
- Mt1 (metallothionein 1)
- Cabp7 (calcium binding protein 7)
- Pfn1 (profilin 1)
- Wipf3 (WAS/WASL interacting protein family, member 3)
- Arhgap6 (Rho GTPase activating protein 6)
- Btbd3 (BTB domain containing 3)
- Dgat2 (diacylglycerol O-acyltransferase 2)
- Arhgef25 (Rho guanine nucleotide exchange factor 25)
- Slc4a7 (solute carrier family 4, sodium bicarbonate cotransporter, member 7)
- Arhgef3 (Rho guanine nucleotide exchange factor 3)
- Tlk1 (tousled-like kinase 1)
- Orai2 (ORAI calcium release-activated calcium modulator 2)
- Nxf1 (nuclear RNA export factor 1)
- Clvs2 (clavesin 2)
- Ccdc85b (coiled-coil domain containing 85B)
- Rasl10b (RAS-like, family 10, member B)
- Arhgef28 (Rho guanine nucleotide exchange factor 28)
- Pcdh1 (protocadherin 1)
- Mcu (mitochondrial calcium uniporter)
- Kcnj4 (potassium inwardly-rectifying channel, subfamily J, member 4)
- Maml3 (mastermind like transcriptional coactivator 3)
- Zbtb20 (zinc finger and BTB domain containing 20)
- Susd6 (sushi domain containing 6)
- Lrrn2 (leucine rich repeat protein 2, neuronal)
- Laptm4a (lysosomal-associated protein transmembrane 4A)
- Lrp12 (low density lipoprotein-related protein 12)
- Mbd2 (methyl-CpG binding domain protein 2)
- Ramp3 (receptor (calcitonin) activity modifying protein 3)
- Jph1 (junctophilin 1)
- Cdc40 (cell division cycle 40)
- Igfbp4 (insulin-like growth factor binding protein 4)
- Washc2 (WASH complex subunit 2)
- Actb (actin, beta)
- GM47283
- Syn3 (synapsin III)
- Hunk (hormonally upregulated Neu-associated kinase)
- Tsga10 (testis specific 10)
- Cyp7b1 (cytochrome P450, family 7, subfamily b, polypeptide 1)
- Sipa1l3 (signal-induced proliferation-associated 1 like 3)
- Plch2 (phospholipase C, eta 2)
- Fabp3 (fatty acid binding protein 3, muscle and heart)
- Camta2 (calmodulin binding transcription activator 2)
- Trpm3 (transient receptor potential cation channel, subfamily M, member 3)
- Cog5 (component of oligomeric golgi complex 5)
- Dmxl1 (Dmx-like 1)
- Vps29 (VPS29 retromer complex component)
- Cotl1 (coactosin like F-actin binding protein 1)
- Rapgef4os1 (Rap guanine nucleotide exchange factor (GEF) 4, opposite strand 1)
- Peli1 (pellino 1)
- Pkd2 (polycystin 2, transient receptor potential cation channel)
- Strip2 (striatin interacting protein 2)
- D5Ertd579e (DNA segment, Chr 5, ERATO Doi 579, expressed)
- Prdm8 (PR domain containing 8)
- Abl2 (ABL proto-oncogene 2, non-receptor tyrosine kinase)
- Sorcs2 (sortilin-related VPS10 domain containing receptor 2)
- Drap1 (DR1 associated protein 1)
- Celf3 (CUGBP, Elav-like family member 3)
- Limd2 (LIM domain containing 2)
- Farsa (phenylalanyl-tRNA synthetase, alpha subunit)
- Slc60a1 (solute carrier family 60 member 1)
- Rfx3 (regulatory factor X, 3 (influences HLA class II expression))
- Tmem151b (transmembrane protein 151B)

Down-regulated or lower (65):
- Ntm (neurotrimin)
- Hnrnph3 (heterogeneous nuclear ribonucleoprotein H3)
- Jakmip1 (janus kinase and microtubule interacting protein 1)
- 1500011B03Rik (RIKEN cDNA 1500011B03 gene)
- Chl1 (cell adhesion molecule L1-like)
- Smim48 (small integral membrane protein 48)
- Bend6 (BEN domain containing 6)
- Asap1 (ArfGAP with SH3 domain, ankyrin repeat and PH domain1)
- Gria4 (glutamate receptor, ionotropic, AMPA4 (alpha 4))
- Uggt2 (UDP-glucose glycoprotein glucosyltransferase 2)
- Cdc26 (cell division cycle 26)
- Timp2 (tissue inhibitor of metalloproteinase 2)
- Polr2m (polymerase (RNA) II (DNA directed) polypeptide M)
- Chd5 (chromodomain helicase DNA binding protein 5)
- Pak3 (p21 (RAC1) activated kinase 3)
- Dzank1 (double zinc ribbon and ankyrin repeat domains 1)
- Rgs17 (regulator of G-protein signaling 17)
- Serpini1 (serine (or cysteine) peptidase inhibitor, clade I, member 1)
- Ncoa7 (nuclear receptor coactivator 7)
- Gap43 (growth associated protein 43)
- Nalcn (sodium leak channel, non-selective)
- Adam22 (a disintegrin and metallopeptidase domain 22)
- Magi1 (membrane associated guanylate kinase, WW and PDZ domain containing 1)
- Gm15810
- Cers4 (ceramide synthase 4)
- Ephx4 (epoxide hydrolase 4)
- Kcnq3 (potassium voltage-gated channel, subfamily Q, member 3)
- Zfp398 (zinc finger protein 398)
- Tenm1 (teneurin transmembrane protein 1)
- Evl (Ena-vasodilator stimulated phosphoprotein)
- Oxr1 (oxidation resistance 1)
- Ankrd12 (ankyrin repeat domain 12)
- Slc35f1 (solute carrier family 35, member F1)
- Flywch1 (FLYWCH-type zinc finger 1)
- Mrpl58 (mitochondrial ribosomal protein L58)
- Ftx (Ftx transcript, Xist regulator, non-protein coding)
- Etl4 (enhancer trap locus 4)
- Prickle1 (prickle planar cell polarity protein 1)
- Edil3 (EGF-like repeats and discoidin I-like domains 3)
- Ctsb (cathepsin B)
- Stmn2 (stathmin-like 2)
- Septin11 (septin 11)
- Tmem191 (transmembrane protein 191)
- A230057D06Rik (RIKEN cDNA A230057D06 gene)
- Dnm3 (dynamin 3)
- Hecw1 (HECT, C2 and WW domain containing E3 ubiquitin protein ligase 1)
- Crebrf (CREB3 regulatory factor)
- Slc25a27 (solute carrier family 25, member 27)
- Robo2 (roundabout guidance receptor 2)
- Scn1a (sodium channel, voltage-gated, type I, alpha)
- Gabrg3 (gamma-aminobutyric acid type A receptor, subunit gamma 3)
- Kif5a (kinesin family member 5A)
- Dync1i1 (dynein cytoplasmic 1 intermediate chain 1)
- Rora (RAR-related orphan receptor alpha)
- Nicol1 (NELL2 interacting cell ontogeny regulator 1)
- Ralbp1 (ralA binding protein 1)
- Lingo2 (leucine rich repeat and Ig domain containing 2)
- Sbf2 (SET binding factor 2)
- Pcdh7 (protocadherin 7)
- Tagln3 (transgelin 3)
- Trim2 (tripartite motif-containing 2)
- Grip1 (glutamate receptor interacting protein 1)
- Runx1t1 (RUNX1 translocation partner 1)
- Stau2 (staufen double-stranded RNA binding protein 2)
- Nap1l5 (nucleosome assembly protein 1-like 5)

Gene list: Mouse 301 CA2-IG-FC
